Signature: Viral_Chen07_22genes
Species: Homo sapiens
Database: GeneSigDB
Description: Supplemental Table 1: NS3 and NS5A Unique Genes
Tissue: Viral
Study organism: Human
Platform: multiple platforms
Source paper: PMID 17404395, TableS1b1

Genes (16):
CCS, CXCL16, DGKD, EDF1, EHD1, HSPA1A, HYAL3, IRS2, MTPAP, PALB2, PTGDR, SEMA5A, SERPINA3, SLC29A1, ST8SIA4, WIF1
